BPIFA1 (Homo sapiens): relations recorded in curated interaction databases

BPIFA1 interacts with ALKBH4 (IntAct/BioGRID) [PMID 32296183]; BPIFB3 (IntAct/BioGRID) [PMID 28514442]; CHD4 (BioGRID) [PMID 28977666]; CLK1 (IntAct/BioGRID) [PMID 32707033]; CLSTN2 (BioGRID) [PMID 33961781]; COL8A1 (IntAct/BioGRID) [PMID 32296183]; CRYBA2 (IntAct/BioGRID) [PMID 32296183]; CSKMT (IntAct/BioGRID) [PMID 32296183]; DDX31 (IntAct/BioGRID) [PMID 28514442, 33961781]; DUSP21 (IntAct/BioGRID) [PMID 32296183]; EBF2 (BioGRID) [PMID 33961781]; ELK3 (IntAct/BioGRID) [PMID 32296183]; EML2 (IntAct/BioGRID) [PMID 32296183]; ERO1A (BioGRID) [PMID 33961781]; ESR2 (BioGRID) [PMID 29509190]; FAAP20 (IntAct/BioGRID) [PMID 32296183]; FAM222B (IntAct/BioGRID) [PMID 32296183]; FNDC5 (BioGRID) [PMID 33961781]; FOXN3 (BioGRID) [PMID 33961781]; GADD45GIP1 (IntAct/BioGRID) [PMID 32296183]; GCA (IntAct/BioGRID) [PMID 32296183]; GFAP (BioGRID) [PMID 33961781]; GNG8 (BioGRID) [PMID 33961781]; HBM (IntAct/BioGRID) [PMID 28514442, 33961781]; HCK (IntAct/BioGRID) [PMID 32296183].
BPIFA1 interacts with HLA-DPA1 (BioGRID) [PMID 33961781]; HNF1B (IntAct/BioGRID) [PMID 32296183]; HNRNPCL1 (BioGRID) [PMID 33961781]; HOXB9 (IntAct/BioGRID) [PMID 32296183]; HS1BP3 (BioGRID) [PMID 33961781]; HSFY1 (IntAct/BioGRID) [PMID 32296183]; HSFY2 (IntAct/BioGRID) [PMID 32296183]; ICE2 (IntAct/BioGRID) [PMID 26186194, 28514442, 33961781]; INCA1 (IntAct/BioGRID) [PMID 32296183]; INIP (IntAct/BioGRID) [PMID 32296183]; ITLN2 (BioGRID) [PMID 33961781]; JUN (IntAct) [PMID 25609649]; KIR2DL4 (IntAct/BioGRID) [PMID 32296183]; KLK10 (BioGRID) [PMID 33961781]; KRT3 (IntAct/BioGRID) [PMID 32296183]; LNX1 (BioGRID) [PMID 22889411]; LOXL4 (BioGRID) [PMID 33961781]; MAP4K5 (BioGRID) [PMID 32640226]; MEIS2 (IntAct/BioGRID) [PMID 32296183]; MKNK1 (BioGRID) [PMID 33961781]; MKRN3 (IntAct/BioGRID) [PMID 32296183]; MTIF3 (IntAct/BioGRID) [PMID 32296183]; NHLRC2 (BioGRID) [PMID 31594818]; NINL (BioGRID) [PMID 26485645]; NPAS2 (IntAct/BioGRID) [PMID 32296183].
BPIFA1 interacts with NTNG1 (BioGRID) [PMID 33961781]; NUP54 (IntAct/BioGRID) [PMID 32296183]; OR13C3 (BioGRID) [PMID 33961781]; ORAI1 (BioGRID) [PMID 35581745]; PATZ1 (IntAct/BioGRID) [PMID 32296183]; PCK2 (IntAct/BioGRID) [PMID 28514442, 33961781]; PEF1 (IntAct/BioGRID) [PMID 32296183]; PIK3CA (IntAct/BioGRID) [PMID 34591612]; PITX1 (IntAct/BioGRID) [PMID 32296183]; PMEPA1 (BioGRID) [PMID 33961781]; PPIH (IntAct/BioGRID) [PMID 32296183]; PRR35 (IntAct/BioGRID) [PMID 32296183]; PSMB1 (IntAct/BioGRID) [PMID 32296183]; RAMAC (IntAct/BioGRID) [PMID 32296183]; RASL11B (BioGRID) [PMID 33961781]; RIBC1 (BioGRID) [PMID 33961781]; RSPH14 (IntAct/BioGRID) [PMID 32296183]; RTP5 (IntAct/BioGRID) [PMID 32296183]; RUSC1 (IntAct/BioGRID) [PMID 32296183]; SAMD11 (IntAct/BioGRID) [PMID 32296183]; SFXN4 (BioGRID) [PMID 33961781]; SIRPB1 (IntAct/BioGRID) [PMID 32296183]; SLITRK2 (BioGRID) [PMID 33961781]; SMAD6 (BioGRID) [PMID 24850914]; SNRNP25 (IntAct/BioGRID) [PMID 32296183].
BPIFA1 interacts with SNX27 (IntAct/BioGRID) [PMID 28514442, 33961781]; SPNS3 (BioGRID) [PMID 33961781]; SREK1IP1 (BioGRID) [PMID 33961781]; TCF7L2 (IntAct/BioGRID) [PMID 32296183]; TCHH (BioGRID) [PMID 33961781]; TEPSIN (IntAct/BioGRID) [PMID 32296183]; TET2 (BioGRID) [PMID 29735542]; TFG (IntAct/BioGRID) [PMID 32296183]; TIAL1 (IntAct/BioGRID) [PMID 32296183]; TLE5 (IntAct/BioGRID) [PMID 32296183]; TLX3 (IntAct/BioGRID) [PMID 32296183]; TMEM176B (BioGRID) [PMID 33961781]; TMEM237 (IntAct/BioGRID) [PMID 26186194, 28514442, 33961781]; TMEM267 (BioGRID) [PMID 33961781]; TWF1 (BioGRID) [PMID 33961781]; UBC (BioGRID) [PMID 16196087]; UBQLN1 (IntAct/BioGRID) [PMID 25416956, 32296183]; UBQLN2 (IntAct/BioGRID) [PMID 32296183]; UBQLN4 (IntAct/BioGRID/HPRD) [PMID 16713569]; USB1 (BioGRID) [PMID 33961781]; VPS25 (IntAct/BioGRID) [PMID 32296183]; WNT8B (BioGRID) [PMID 33961781]; ZNF695 (BioGRID) [PMID 33961781]; ZNF765 (IntAct/BioGRID) [PMID 32296183].